# developmental and epileptic encephalopathy 116

Organism: Saccharomyces cerevisiae S288C
Source: Alliance of Genome Resources disease annotations
Evidence codes: IEA electronic annotation

A developmental and epileptic encephalopathy characterized by severe developmental delay, seizures, and white matter abnormalities but normal plasma and cerebrospinal fluid biochemistry that has material basis in heterozygous mutation in the GLUL gene on chromosome 1q25.3.

Associated genes (1):
- GLN1 (glutamate--ammonia ligase): implicated via orthology, IEA based on GLUL (Hsa)

Identifier: DOID:0070545
Synonyms: DEE116; GLUTAMINE SYNTHETASE STABILIZATION DISORDER
Parent terms: is a autosomal dominant disease; is a developmental and epileptic encephalopathy; is a amino acid metabolic disorder
